cardiomyopathy
Rattus norvegicus, Rat Genome Database disease ontology annotations

A heart disease and a myopathy that is characterized by deterioration of the function of the heart muscle.

Identifier: DOID:0050700
Synonyms: cardiomyopathies; cardiomyopathy with or without skeletal myopathy; Myocardial Disease; Myocardial Diseases; Myocardiopathies; Myocardiopathy
Parent terms: is a heart disease
Child terms with annotated genes: Keshan disease (3); Danon disease (2); intrinsic cardiomyopathy (644); neurodevelopmental disorder with cardiomyopathy, spasticity, and brain abnormalities (1); adult-onset myofibrillar myopathy 2A (1); mitochondrial DNA depletion syndrome 12a (1); Sengers syndrome (3); mitochondrial DNA depletion syndrome 12b (1); congenital myopathy 5 (5); autosomal recessive limb-girdle muscular dystrophy type 2D (3); linear skin defects with multiple congenital anomalies 3 (1); Uruguay faciocardiomusculoskeletal syndrome (1); endocardial fibroelastosis (48); endomyocardial fibrosis (19); Kearns-Sayre syndrome (4); systemic primary carnitine deficiency disease (3); extrinsic cardiomyopathy (131); myocarditis (120); Mitochondrial Cardiomyopathy (4); Atrial Dilation and Standstill (4); Roifman Syndrome (1); nonischemic cardiomyopathy (10); Chagas Cardiomyopathy (7); Hypertaurinuric Cardiomyopathy (1); ARRHYTHMOGENIC CARDIOMYOPATHY WITH VARIABLE ECTODERMAL ABNORMALITIES (1); Diabetic Cardiomyopathies (64); Myocardial Reperfusion Injury (283)
Further genes annotated only to more specific terms: 771
Evidence codes: IDA direct assay; IEP expression pattern; IMP mutant phenotype; ISO sequence orthology; ISS sequence or structural similarity

Genes annotated directly (287):
- Aars1 (alanyl-tRNA synthetase 1): ISO from ClinVar PMID:25741868
- Abcb1a (ATP binding cassette subfamily B member 1A): ISO from CTD PMID:33171190
- Abcb4: ISO from ClinVar PMID:17726488
- Abcc2: ISO from CTD PMID:33171190
- Abcc9: ISO from ClinVar PMID:12166651; ISO from ClinVar PMID:17576681
- Abcg2: ISO from CTD PMID:33171190
- Abl1: ISO from ClinVar PMID:25741868
- Acadm: ISO from ClinVar PMID:11346377
- Acadvl: ISO from ClinVar PMID:25741868
- Ace2: ISO from CTD PMID:28445944
- Actn2: ISO from ClinVar PMID:14567970
- Adam10: IEP PMID:24244825
- Adcy3: IEP PMID:19003918
- Adcy5: ISO from CTD PMID:18029912
- Adcyap1: ISO from CTD PMID:20378996
- Adipoq: ISO PMID:23723143 | disease progression, ISO PMID:21278397 | treatment, ISO PMID:23723143
- Adora2a: ISO from CTD PMID:20363887
- Adrb2: ISO from CTD PMID:25193472
- Agt: ISO from CTD PMID:12145768
- Akap9 (A-kinase anchoring protein 9): ISO from ClinVar PMID:23861362
- Akt1: ISO from CTD PMID:24448315
- Alms1: ISO from ClinVar PMID:24595103
- Alpk3: ISO from ClinVar PMID:21441111
- Ank2: ISO from ClinVar PMID:15178757
- Ankrd1: ISO from ClinVar PMID:17576681
- App: ISO from CTD PMID:29068127
- Aqp2: ISO from CTD PMID:12145768
- Atad3a: ISO from ClinVar PMID:25741868
- Atf3: ISO from CTD PMID:25136830
- Atp5f1b: treatment, IEP PMID:17229387
- Atp7b (ATPase copper transporting beta): ISO from ClinVar PMID:18373411
- Avp: ISO from CTD PMID:12145768
- Avpr2: ISO from CTD PMID:12145768
- Bag3: ISO from ClinVar PMID:21353195; ISO from ClinVar PMID:21459883; ISO from ClinVar PMID:24033266
- Bdkrb2: ISO from CTD PMID:10614985
- Bin1: ISO from ClinVar PMID:22960267
- Braf: ISO from ClinVar PMID:24033266
- Cacna1a: ISO from ClinVar PMID:28492532
- Cacna1c: ISO from ClinVar; ISO from ClinVar PMID:23861362
- Cacna1s: ISO from ClinVar PMID:19825159
- Cacnb2: ISO from ClinVar PMID:20817017; ISO from ClinVar PMID:25650408
- Calm2: ISO from ClinVar PMID:28492532
- Calr3: ISO from ClinVar PMID:25741868
- Capn3: ISO from ClinVar PMID:15221789
- Casq2: ISO from ClinVar PMID:23861362
- Casr: IDA PMID:19188910
- Casz1: ISO from ClinVar PMID:25741868
- Cat (catalase): ISO from CTD PMID:11800590
- Cav3: ISO from ClinVar PMID:24033266; ISO from ClinVar PMID:25741868
- Cbr1: ISO from CTD PMID:11016643
- Ccl2: IEP PMID:18806609
- Ccn1: ameliorates, ISO PMID:27167338
- Cd36: treatment, ISO PMID:17363697
- Cdk13: ISO from ClinVar PMID:25741868
- Chrnb2: ISO from ClinVar PMID:26467025
- Cox15: ISO from ClinVar PMID:25741868
- Cps1: ISO from ClinVar PMID:25741868
- Cryab: ISO from ClinVar PMID:11013455; ISO from ClinVar PMID:18587492
- Cs: ISO from CTD PMID:14568902
- Csrp3: ISO from ClinVar PMID:12642359
- Ctf1: ISO from ClinVar PMID:24033266
- Dchs1: ISO from ClinVar PMID:25741868
- Des: ISO from ClinVar PMID:10430757; ISS from MouseDO
- Dgat1: ISO PMID:21220706
- Dmd: ISO from ClinVar PMID:10094565; ISO from ClinVar PMID:10320864; ISO from ClinVar PMID:11524473; 1 more
- Dnmt1: ISO from ClinVar PMID:17576681; ISO PMID:32051532
- Dnmt3a: ISO from ClinVar PMID:25741868
- Dpm3: ISO from ClinVar PMID:25741868
- Dsc2: ISO from ClinVar PMID:1245073; ISO from ClinVar PMID:16199547
- Dsg2: ISO from ClinVar PMID:12586364; ISO from ClinVar PMID:16025435; ISO from ClinVar PMID:16199547
- Dsp: ISO from ClinVar PMID:10395892; ISO from ClinVar PMID:10594734; ISO from ClinVar PMID:11063735; 6 more
- Dtna: ISO PMID:11238270; ISO from ClinVar PMID:24033266
- Dync1h1 (dynein cytoplasmic 1 heavy chain 1): ISO from ClinVar PMID:28492532
- Edn1: ISO from CTD PMID:11589785
- Emc1: ISO from ClinVar PMID:25741868
- Emd: ISO from ClinVar PMID:24033266
- Ep300: ISO PMID:20375365; ISO from ClinVar PMID:25741868
- Epg5: ISO from CTD PMID:23222957
- Epo: ISO from CTD PMID:16449733
- Fas: ISO from CTD PMID:10716473
- Faslg: ISO from CTD PMID:16324756
- Fhl2: ISO from ClinVar PMID:17416352
- Fhod3: ISO from ClinVar PMID:24088304
- Fkbp1b: IEP PMID:19000375
- Fkrp: ISO from ClinVar PMID:11741828; ISO from ClinVar PMID:16368217
- Fktn: ISO from ClinVar PMID:14627679
- Flnc: ISO from ClinVar PMID:16199547; ISO from ClinVar PMID:17576681; ISO from ClinVar PMID:25351925
- Gaa: ISO from ClinVar PMID:11949932
- Gata1: ISO from ClinVar PMID:23278136
- Gata5: ISO from ClinVar PMID:25741868
- Gfer: ISO from ClinVar PMID:25741868
- Gjb2: ISO from ClinVar PMID:10376574
- Gla: ISO from ClinVar PMID:10666480
- Glb1: ISO from ClinVar PMID:11511921
- Gnai2: IEP PMID:19003918
- Got1: IEP PMID:20733562
- Gpd1l: ISO from ClinVar PMID:23861362
- Grin2b: ISO from ClinVar PMID:25741868
- Grk2: ISO from CTD PMID:17008600
- Gtpbp3: ISO from ClinVar PMID:25741868
- Hbb-b1 (hemoglobin, beta adult major chain): ISO from ClinVar PMID:11830454
- Hcn2: ISO from ClinVar PMID:25741868
- Hcn4 (hyperpolarization activated cyclic nucleotide-gated potassium channel 4): ISO from ClinVar PMID:23623143
- Hecw2: ISO from ClinVar PMID:25741868
- Hesx1: ISO from ClinVar PMID:19093031
- Hfe: ISO from ClinVar PMID:10381492 | treatment, ISO PMID:23861158
- Hgf: ISO from CTD PMID:16109756
- Hspd1: ISO from CTD PMID:12967636
- Hspe1: ISO from CTD PMID:12967636
- Htra2: ISO PMID:22976834
- Igf1r: IEP PMID:17686258
- Il1a: ISO from CTD PMID:7979221
- Il1b: ISO from CTD PMID:7979221
- Il4: ISO from CTD PMID:7578376
- Il6: ISO from CTD PMID:10716473
- Ildr1: ISO from ClinVar PMID:24033266
- Ilk: ISO from ClinVar PMID:24033266
- Insr: ISO PMID:11877471
- Irak1: ISO PMID:23619365
- Irf8: ameliorates, ISO PMID:24526256
- Itga7: treatment, IMP PMID:15632017
- Itgb1: ISO from CTD PMID:18340010
- Jph2: ISO from ClinVar PMID:25741868
- Jund: ameliorates, ISO PMID:30629164 | severity, ISO PMID:30629164
- Jup: ISO PMID:10902626; ISO from ClinVar PMID:16467215
- Kcnd3: ISO from ClinVar PMID:25741868
- Kcne1: ISO from ClinVar PMID:10807545; ISO from ClinVar PMID:10973849
- Kcnh2: ISO from ClinVar PMID:10973849
- Kcnq1: ISO from ClinVar PMID:14661677
- Kl: ISO from CTD PMID:40521670
- Klk1: ISO PMID:15117887
- Klk1c12: ISO PMID:15117887
- Lama4: ISO from ClinVar PMID:17576681
- Lamp2: ISO from ClinVar PMID:23785128
- Ldb3: ISO from ClinVar PMID:11696561
- Ldha: ISO from CTD PMID:15231041
- Lepr: ISO from CTD PMID:33345901
- Lipt2: ISO from ClinVar PMID:11207363
- Lmna: ISO from ClinVar PMID:10080180; ISO from ClinVar PMID:10580070; ISO from ClinVar PMID:27841971; 8 more
- Lpl: ISO from CTD PMID:10533957
- Lztr1: ISO from ClinVar PMID:25741868
- Map3k5: ISO from CTD PMID:18342293
- Map3k7: ISO from ClinVar PMID:25741868
- Mapk1: ISO from CTD PMID:10620750
- Mapk11: ISO from CTD PMID:10620750
- Mapk14: ISO from CTD PMID:10620750
- Mapk3: ISO from CTD PMID:10620750
- Mapt: ISO from CTD PMID:29068127
- Mecp2: ISO from ClinVar PMID:25741868
- Mettl14: ISO from CTD PMID:34648132
- Mfn2: ISO from ClinVar PMID:18458227
- Mif: IDA PMID:15879312
- Mipep: ISO from ClinVar PMID:25741868
- Mir208a (microRNA 208a): ISO PMID:26029872
- Mir30e (microRNA 30e): treatment, IEP PMID:27633839
- Mir433: ISO PMID:27698941
- Mlycd: ISO PMID:10455107
- Mmp2: ISO PMID:16681691
- Mmp9: ISO PMID:16681691 | treatment, ISO PMID:21810612
- Mpdu1: ISO from ClinVar PMID:25741868
- Mpo: ISO from ClinVar PMID:15108282
- mt-Co1: ISO from ClinVar; ISO from CTD PMID:14568902; ISO from ClinVar PMID:15647368
- Mybpc3: ISO from ClinVar PMID:10024348; ISO from ClinVar PMID:10424815; ISO from ClinVar PMID:10521296; 28 more
- Mybphl: ISO from ClinVar PMID:25741868
- Myh6: ISO from ClinVar PMID:15998695; ISO from ClinVar PMID:16199547
- Myh7: ISO from ClinVar PMID:1; ISO from ClinVar PMID:10024460; ISO PMID:15556047; 5 more
- Myl2: ISO from ClinVar PMID:08673105; ISO from ClinVar PMID:09535554; ISO from ClinVar PMID:11102452
- Myl3: ISO from ClinVar PMID:08673105; ISO from ClinVar PMID:17576681
- Myl4: IMP PMID:29080865; ISO PMID:29080865
- Mylk2: ISO from ClinVar PMID:24033266
- Myot: ISO from CTD PMID:15111675
- Myoz2: ISO from ClinVar PMID:17347475
- Mypn (myopalladin): ISO from ClinVar PMID:22286171
- Nags: ISO from ClinVar PMID:25741868
- Ncam1: ISO PMID:23462508
- Ncoa6: ISO PMID:26029872
- Ndufs2 (NADH:ubiquinone oxidoreductase core subunit S2): ISO from CTD PMID:14729820
- Ndufv2: ISO from CTD PMID:14729820
- Nexn: ISO from ClinVar PMID:17576681
- Nkx2-5: ISO from ClinVar PMID:25741868
- Nlrp3: ISO from ClinVar PMID:11687797
- Nono: ISO PMID:31883306
- Nos1: IEP PMID:17721248
- Nos3: IEP PMID:17589825 | susceptibility, ISO PMID:25699607
- Nppb: ISO from CTD PMID:14745153
- Nsun6: ISO from ClinVar PMID:23861362
- Nus1: ISO from ClinVar PMID:25741868
- Ocrl: ISO from ClinVar PMID:25741868
- Olr1: ISO from CTD PMID:16055083
- Opa1: onset, ISO PMID:23316298
- Opa3: ISO from ClinVar PMID:25741868
- Oxtr: ISO from ClinVar PMID:14672715; ISO from ClinVar PMID:24033266; ISO from ClinVar PMID:25741868
- Parp1: ISO from CTD PMID:20561897
- Pccb: ISO from ClinVar PMID:22033733
- Pde2a: IEP PMID:19003918
- Pdk2: ISO from CTD PMID:21037199
- Pdlim3: ISO from ClinVar PMID:24033266
- Phactr1: ISO PMID:26098115
- Pkp2: ISO from ClinVar PMID:11790773; ISO from ClinVar PMID:15489853; ISO from ClinVar PMID:33684294; 2 more
- Plcb4: ISO from ClinVar PMID:25741868
- Pln: ISO from ClinVar PMID:12639993; ISO from ClinVar PMID:23396983; ISO from ClinVar PMID:25741868
- Pmm2: ISO from ClinVar PMID:10386614
- Polg: ISO from ClinVar PMID:12210792; ISO PMID:17310215; ISO from ClinVar PMID:18546365
- Pomc: ISO from CTD PMID:6143199
- Pomt1: ISO PMID:22549409
- Ppard: ISO from CTD PMID:20075336
- Ppp1r1a: ISO from CTD PMID:20071777
- Prdm16: ISO from ClinVar PMID:25741868
- Prkaa2: ISO from CTD PMID:21037199
- Prkag2: ISO from ClinVar PMID:10355918; ISO from ClinVar PMID:11748095
- Prkce: ISO from CTD PMID:15242976
- Psen1: ISO from CTD PMID:29068127
- Pten: ISO from ClinVar PMID:10866302
- Ptgs2: ISO from CTD PMID:11978490
- Ptpn11: ISO from ClinVar PMID:11704759
- Pycr1: ISO from ClinVar PMID:25741868
- Rad51: treatment, IDA PMID:22384017
- Raf1: ISO from ClinVar PMID:17603483
- Rbck1 (RANBP2-type and C3HC4-type zinc finger containing 1): ISO from ClinVar PMID:23104095
- Rbm20: ISO from ClinVar PMID:20590677
- Rhoj: ISO from CTD PMID:21037199
- Rpl3l: ISO from ClinVar PMID:25741868
- Runx1: ISO PMID:12937148
- Ryr1: ISO from ClinVar PMID:25741868
- Ryr2: ISO from ClinVar PMID:11078270; ISO from ClinVar PMID:11157710; ISO from ClinVar PMID:35026164; 4 more
- Scn10a: ISO from ClinVar PMID:25741868
- Scn11a: ISO from ClinVar PMID:25741868
- Scn3b: ISO from ClinVar PMID:23257389
- Scn4a: ISO from ClinVar PMID:1310898
- Scn5a: ISO from ClinVar PMID:10508990
- Sdhd: ISO from ClinVar PMID:26008905
- Sgca: ISO from ClinVar PMID:12746421
- Sgcb: ISO from CTD PMID:21037199
- Sgcd (sarcoglycan, delta): ISO from CTD PMID:20675662; ISO from ClinVar PMID:24033266 | severity, ISO PMID:10481911; ISO PMID:23695275 | treatment, ISO PMID:19218289
- Slc22a5: ISO PMID:15487009
- Slc25a42: ISO from ClinVar PMID:25741868
- Slc4a3: ISO from ClinVar PMID:25741868
- Slc6a6: ISO from ClinVar PMID:25741868
- Slc6a8: ISO from ClinVar PMID:25741868
- Smad3 (SMAD family member 3): ISO from ClinVar PMID:25741868
- Sod1: ISO PMID:15890620
- Sod2: ISO PMID:15591282; ISO PMID:15890620; ISO from CTD PMID:23536361
- Sos1: ISO from ClinVar PMID:21340158; ISO from ClinVar PMID:25741868
- Sox6: ISO PMID:26029872
- Srf: ISO PMID:12874181
- Ssuh2: ISO from ClinVar PMID:17897828
- Stat3: ISO from CTD PMID:10618415; ISO PMID:23619365
- Stk11: ISO from ClinVar PMID:25741868
- Syne1: ISO from ClinVar PMID:25741868
- Tab2: ISO PMID:28464518; ISO PMID:29700987
- Tafazzin: ISO from ClinVar PMID:11238270; ISS from MouseDO
- Tbx19: ISO from ClinVar PMID:25741868
- Tcap: ISO from ClinVar PMID:16911908
- Tgfb2: ISO from ClinVar PMID:22772368
- Thpol1: ISO from CTD PMID:16651473
- Timp2: IEP PMID:17982970
- Tlr2: ISO from CTD PMID:15505089
- Tmem43: ISO from ClinVar PMID:16199547; ISO from ClinVar PMID:17576681
- Tmem70: ISO from CTD PMID:18953340
- Tmod1: ISO from ClinVar PMID:25741868
- Tmpo: ISO from ClinVar PMID:23861362
- Tnf: ISO from CTD PMID:10716473 | treatment, IEP PMID:24441175
- Tnnc1: ISO from ClinVar PMID:24033266
- Tnni3: ISO from ClinVar PMID:10098965; ISO from ClinVar PMID:11735257; ISO from CTD PMID:17587482
- Tnnt2: ISO from ClinVar PMID:10085122; ISO from ClinVar PMID:11034944; ISO from CTD PMID:14745153; 6 more
- Tp53: ISO from ClinVar PMID:11429705; ISO from CTD PMID:16013437; ISO from CTD PMID:31618665
- Tpm1: ISO from ClinVar PMID:07729014; ISO from ClinVar PMID:10400910
- Trim63: ISO from CTD PMID:19168726; ISO from ClinVar PMID:25741868
- Trnl1: ISO PMID:7906985
- Trpm4: ISO from ClinVar PMID:21887725
- Trpv4: ISO from ClinVar PMID:25741868
- Tshr (thyroid stimulating hormone receptor): ISO PMID:8796147
- Ttn: ISO from ClinVar PMID:10053013; ISO from ClinVar PMID:17344846; ISO from ClinVar PMID:17576681; 4 more
- Ttr: ISO from ClinVar PMID:10211412
- Tubb4b (tubulin, beta 4B class IVb): ISO from ClinVar PMID:25741868
- Txn1: ISO from CTD PMID:12221060
- Txnrd2 (thioredoxin reductase 2): ISO from ClinVar PMID:25741868; ISO from ClinVar PMID:28492532
- Txnrd3: ISO from CTD PMID:36421005
- Ube3a: ISO from ClinVar PMID:25212744
- Uts2: IEP PMID:18280445; ISO PMID:12791592
- Uts2r (urotensin 2 receptor): IEP PMID:18280445
- Vangl1: ISO from ClinVar PMID:24033266
- Vcl: ISO from ClinVar PMID:15331426
- Vegfa: ISO PMID:10229225
- Xdh: treatment, IDA PMID:25889404; IMP PMID:23751350
- Ywhah (tyrosine 3-monooxygenase/tryptophan 5-monooxygenase activation protein, eta): ISO from CTD PMID:18342293
- Zfpm2: ISO PMID:18658259

Genes annotated directly: ISO from ClinVar (11):
- Mylk3 (myosin light chain kinase 3)
- Nebl (nebulette)
- Kras (KRAS proto-oncogene, GTPase)
- Ash1l (ASH1 like histone lysine methyltransferase)
- Hspb1 (heat shock protein family B (small) member 1)
- Scn1b (sodium voltage-gated channel beta subunit 1)
- Ints1 (integrator complex subunit 1)
- Umps (uridine monophosphate synthetase)
- Hnrnpu (heterogeneous nuclear ribonucleoprotein U)
- Usp9x (ubiquitin specific peptidase 9, X-linked)
- Actc1 (actin, alpha, cardiac muscle 1)

Genes annotated directly: ISS from MouseDO (7):
- Acsl1 (acyl-CoA synthetase long-chain family member 1)
- Atp6v0d1 (ATPase H+ transporting V0 subunit D1)
- Cxcr4 (C-X-C motif chemokine receptor 4)
- Ifng (interferon gamma)
- Lemd2 (LEM domain nuclear envelope protein 2)
- Lrp1 (LDL receptor related protein 1)
- Ppargc1a (PPARG coactivator 1 alpha)

Shown not to apply (2):
- Hfe : no association, ISO PMID:23861158
- Kras : no association, ISO PMID:24259500
